# Arthritis

Organism: Homo sapiens
Source: Enrichr library GeDiPNet 2023
Set type: genes associated with a disease
Resource: http://gedipnet.bicnirrh.res.in/

Genes (476):
AQP9, CARD9, RAPH1, ADAR, SCRN1, NOD2, ERAP1, ASPN, NKD1, GHR, HLA-DPB1, ATP1A3, ERAP2, RNF103, COL9A2, TFPI, TGFB1, TRIM2, PLCD1, KIF7, FCHSD2, DYSF, ZFAND3, CTSK, LINC02341,
GNG11, STAT3, STAT1, MAPT, CD83, RUNX1, PIK3R1, AKAP19, COL2A1, TFPI2, COG6, DPYSL2, IGHM, FAM20A, UQCC1, PRG4, ALOX12, R3HDM2, TSKU, C1R, P3H3, RUNX2, ANKRD55, SLCO2A1, RNF168,
MVP, UFD1, COL9A3, ZNF687, OPA1, IL1B, HERPUD2, CCR3, RASGRP1, GP1BB, GAPDH, SH3KBP1, AKR1C2, UBE2E1, KIF26B, COMT, WAS, FAS, GPR101, IL12A-AS1, MIF, NLRP12, SORBS2, AGA, ESD,
MYH14, CMTM2, C4A, PLK2, CXCR2, RNASEH2A, LINC02319, ARVCF, ITGB5, BTK, CD14, FOS, IL10, H2AC8, LRRK2, GJB2, STAT4, ADGRG2, C9orf72, SOD2, C1QA, ABCG5, CREM, CCN2, CSMD1,
CALD1, COMP, CAMK2B, CXCR4, PTPN2, UNC5C, CFI, ZFP36L1, NLRP3, KRAS, LINC01250, ATXN2L, SUOX, CHI3L1, BTG1, STAB1, SUPT3H, ATXN2, TCF3, CHADL, PPARG, SLC2A1, CASP10, MPHOSPH9, MMP13,
AGER, TNFAIP6, ACAA2, NR4A2, CLIC4, POU3F3, COL4A2, FNBP1, AOPEP, PDCD6IP, EXT2, MAP2, IFIH1, AVL9, NRBF2, ACRBP, FGFR3, TGM2, JUN, GMPR, DNASE1L3, KIF22, PGM5, FAXDC2, RNASEH2B,
IDH2, DYNC1I1, COL1A1, PTPN22, RAN, FCGR2B, ENO1, PACSIN2, ANAPC4, PSTPIP1, KCNJ15, H2BC8, PSMB4, GLA, IL12A, LTBP3, CCR6, COL5A2, IRF5, MLX, KLRC4, DOT1L, HLA-B, MFHAS1, GJB6,
ZMPSTE24, TSBP1, TBC1D1, SCN3A, JAZF1, DUS4L, C8B, COL4A1, ZBTB7C, COL5A1, IGF2-AS, TFR2, SIK1, PDHA1, ATP7B, VDAC2, F8, UBE2L3, TTLL5, HJV, FGF18, TNFAIP8, NR4A3, DAPP1, EDIL3,
ADCY7, ETNK1, ANKRD9, CTTNBP2, ZMIZ1, MEFV, SLC35D4, MYH13, SLC26A2, ATP6V1B2, ACP5, PRICKLE2, BMP4, IRAK1, CLCN7, WWOX, MAD1L1, FOSL2, IL2RB, HPGD, SLC40A1, ALDH1A2, RHOBTB1, CPNE4, APOBEC3A,
MATN3, TF, PER1, COG5, PDE1C, WASF3, STMN2, TNFRSF1A, SCARB2, ACP3, TGFA, IL17A, CD8B, NRG1, EGF, CLU, IL12B, IL23R, MAPK1, H2BC4, THBS1, LINC00993, CPSF6, DAG1, MS4A4A,
LINC01104, NME2, DAPK1, SLC2A3, CCDC26, DUSP4, FAM169BP, HIRA, SH3BGRL2, IMMT, ATG16L1, PCYT1B, TRAP1, TFDP1, FTL, GLIS3, CRB1, DDIT3, HIBCH, PPP2R1A, CCN6, ISOC2, KAT6B, TREX1, MSN,
CALCA, RNASEH2C, SEC24C, IGF1R, UBE3C, HP, HADHA, MMP2, CRADD, ZFP36, CTLA4, IL6R, ASAH1, LILRA5, OLR1, PSMB9, PROS1, NDEL1, BMP6, IGLL1, CXCL1, IL1RN, ZFC3H1, HNF4A, STIM1,
RAG2, FOSB, ITGA4, RREB1, ETV6, LTBP1, HNF1B, GLT8D1, EZR, GBA1, HBEGF, MAML2, EGR1, OCRL, RAG1, UFSP2, CANT1, TXNRD1, LEMD3, AEBP1, HLA-DPA1, PRKCD, FAM53A, ADA2, PLAUR,
MIR22HG, CCR1, CD69, B4GALT5, TREML1, CACNA1I, LACC1, CD247, LPP, FRZB, FCGR1A, ANKRD30A, ETFA, EXT1, UBAC2, COL6A2, AREG, ACAN, NDUFS8, CD79A, TCF7L2, C1orf141, DDX3X, IL2RA, HDAC9,
ACO1, GDF5, TNFSF15, NAV3, SAMHD1, WIPF1, TNFRSF10C, EEF2, GLS, AIP, TIMMDC1, ITGA2B, TRPV4, CXCL6, FCGR2A, INS-IGF2, RERE, HSPA6, COL11A1, GADD45A, PLOD2, TNIK, RBM47, ACTB, MCF2L,
MYZAP, BEND2, IDH3A, BLTP3B, CPT2, COL1A2, COL9A1, NLRC4, LMNA, SLC39A8, GPR35, SCUBE1, DUSP2, GNL3, SGCG, KLF4, HOXD10, DCLRE1C, BLNK, ABCG8, MVK, LNPEP, ANGPTL5, OPCML, PHEX,
SDHA, HLA-C, TLR4, PRR5L, OSM, MYOF, CXCL2, SMAD3, HGD, NDUFV1, PLS3, DPEP1, NEAT1, AKR1C1, TBX1, MMP14, VTCN1, FOXP1, GNAS, ADGRL2, IL6, CTTN, MAFF, TUBB2A, CD79B,
BTG3, LURAP1L, RYR3, GSTK1, COPA, F9, RASGEF1B, SLC11A1, FASLG, MEX3C, CARINH, RCN3, ANKH, AK4, SPP1, HLA-DRB1, TYK2, YWHAQ, TSBP1-AS1, LMX1B, SLC22A16, DUSP1, LTBR, LRRC8A, PSMB1,
COL3A1, LBR, REEP3, KIRREL3, COL11A2, RBM6, VIM, CAMSAP1, JMJD1C, DNASE1, SIPA1L1, TRPS1, ASAP1, RMI2, FUT2, HECW1, ELF2, SLC44A2, CAV1, CTSD, SEC23A, SDCBP, LRBA, S100A4, MTSS1,
CLIC1
